ZNF28 (zinc finger protein 28)
Homo sapiens, ChEA3 tissue library, endocrine glands

Content: genes co-expressed with the factor in samples of this tissue

Co-expressed genes (300):
GJA9, RNF24, ZSCAN22, PAGE5, CYSLTR1, SPTY2D1, ZNF468, NEDD4L, MAGEA11, RP11-294C11.10, BAGE2, ARIH1, MAGEA6, CEP152, RRP15, IRGQ, TMEM161B, AC002429.5, FOXD1, PAQR3, FAM133A, RP11-299H22.3, PCDH9, ZBTB35, ZBTB43,
ZNF121, RCL1, AC002075.3, MAGEA3, PEAK1, RAB3B, TRABD2A, CHD1, ATG12, ZNF600, RP5-1049G16.4, MIMS1, MAGEA2, KLHL21, RELT, MTND1P32, YOD1, RP11-18B3.2, KLHL15, CTD-2540L5.9, RP11-59E19.3, DIPK2A, ZSCAN25, ZNF280A, ADAM21,
LRTM3, RBM48, RP11-235P11.1, SP4, PIAS2, RYBP, SLC4A10, HIF1A, CTD-2102P23.1, AL590235.1, ZNF878, FTH1P15, RNF103, AGPAT5, CDK5R1, RNMT, WIPF2, ADAM20P3, SCAI, GABRQ, STRIP2, MAGEA10, ZNF808, GOLGA2P11, DNTTIP2,
KRT18P7, RNF103-CHMP3, CTDSPL2, MAFG, SMCR8, CRLF3, HAUS2, TMED7-TICAM2, ADAM20, LCORL, FBXL12, NF1P7, MCTP1, CBX5P1, MTND5P26, SETP6, POTEM, RIT1, RAD54L2, ZBTB11, IL20, XIAP, CSAG2, ADCY10, RPSAP53,
MAPK6P3, SIX4, RRAGC, POLR3D, CSPG4P12, ZNF876P, RP11-44M6.3, PAEP, ZNF442, ZNF57, CREG2, LRAT, ZNF562, THAP1, FEM1C, TRIML2, NOL9, ZNF805, MARK2P8, TNFSF9, MAGEA2B, TPM3P9, ZC3HAV1, MEX3B, RASSF8,
ST13P12, HLA-V, FBXO33, BAG4, CCDC18, VDAC1P8, TMPRSS11F, ADORA2B, IL40, RBM15, NAP1L4P1, NAA11, MYCT1, ZNF841, TSC22D2, ZYG11A, PTPRR, ITPRIP, MTBP, RP11-529H22.1, RPSAP52, EPG5, ZNF587, SRP72P2, EPHA5,
RP11-299H22.4, PYDC2, EIF5A2, CNKSR2, RP11-646I6.3, ZNF791, FZD7, RMND5A, GS1-184P14.2, MID1, LIN52, NBPF26, AC073109.2, ADM, CEP295NL, ADNP2, RLIM, COX6A1P2, HBS1L, NOCT, SUMO4, ZFHX3, WDPCP, USP37, RP11-618P13.1,
RHBDL2, AC009303.3, TXNL4B, USP36, RP11-294C11.11, BRIP1, MAP7D2, THAP9, SMURF1, CCT5P1, ETFBKMT, ZNF555, SRFBP1, GAD2, RHOBTB3, LINC00431, GEM, ADAM17, TAF9, FBXL20, ZNF670, RP11-111M22.2, RP11-156P1.2, RND3, AC091813.2,
MAPK6, ZNF35, CALCR, CTBP2P8, MTND4P32, CDKL5, FANCA, RGS17, BACH1, AC171558.1, COLEC10, UBE3D, RAB2B, RP11-78F17.3, RP3-342P20.2, MTND6P32, MAGEB2, ZNF8, RSF1, DYRK3, OTUD3, NUP155, CBLIF, SIRT1, EIF3FP1,
ZNF654, RP11-294C11.3, NCOA3, ZNF695, ZSWIM6, ACBD3, ACTR3BP4, SGCZ, MARCKSL1P2, TBC1D7, ZNF844, PNP, STRN3, PARP11, C9orf153, RP11-651J20.1, TTI1, RP11-38O23.4, LONRF2P1, SLC16A1, RAB8B, ATG2A, GTF2IP6, NUFIP2, DHX33,
TTLL7, SQSTM1, DLEU1, AGO3, KLHL11, CCDC93, CEACAMP8, TRIML1, NPAT, MTCYBP32, DGKE, RALGAPA1P1, LIN7C, HES4, C11orf87, KITLG, SPIB, NGF, RP11-737O24.3, CTD-2083E4.5, ZNF490, AC009784.4, PDHA1P1, TMEM39A, OSBPL8,
CCNT1, ZNF93, ZNF260, ATP10B, BRDTP1, NCR3LG1, SFXN1, OR4N4, SPMIP2, RPS3P2, MALT1, MME, COA7, HNRNPA1P68, RP11-294C11.8, NABP1, TNRC18P1, XAGE1A, SLC19A2, ZPR1P1, RP11-393I2.2, BDP1, OR4H6P, ZNF417, MMP3
